Organism: Homo sapiens
Source: Probes & Drugs

Targets (5):
- AMPC: biochemical pActivity 4.05
- UMPS (uridine monophosphate synthetase): inhibitor; drug target
- SMN1 (survival of motor neuron 1, telomeric): biochemical pActivity 5.0
- LMNA (lamin A/C): biochemical pActivity 6.25
- HIF1A (hypoxia inducible factor 1 subunit alpha): biochemical pActivity 5.6

Compound: AZARIBINE
